# triglyceride metabolic process

Organism: Homo sapiens
Source: Harmonizome dataset GO Biological Process Annotations 2025
Set type: biological process
Association: gene-biological process associations from curated gene annotations
Measurement: association by literature curation

The chemical reactions and pathways involving triglyceride, any triester of glycerol. The three fatty acid residues may all be the same or differ in any permutation. Triglycerides are important components of plant oils, animal fats and animal plasma lipoproteins. (Gene Ontology, GO_0006641)

Genes (51):
- APOBR (apolipoprotein B receptor)
- PNPLA4 (patatin like domain 4, phospholipase and triacylglycerol lipase)
- LIPE (lipase E, hormone sensitive type)
- PNLIP (pancreatic lipase)
- MOGAT1 (monoacylglycerol O-acyltransferase 1)
- FITM2 (fat storage inducing transmembrane protein 2)
- PNLIPRP1 (pancreatic lipase related protein 1)
- PNLIPRP3 (pancreatic lipase related protein 3)
- PM20D1 (peptidase M20 domain containing 1)
- LIPC (lipase C, hepatic type)
- LPIN3 (lipin 3)
- AGMO (alkylglycerol monooxygenase)
- DGAT1 (diacylglycerol O-acyltransferase 1)
- LPGAT1 (lysophosphatidylglycerol acyltransferase 1)
- APOC3 (apolipoprotein C3)
- GPIHBP1 (glycosylphosphatidylinositol anchored high density lipoprotein binding protein 1)
- PNPLA5 (patatin like domain 5, triacylglycerol lipase)
- GPAT4 (glycerol-3-phosphate acyltransferase 4)
- GK (glycerol kinase)
- APOA5 (apolipoprotein A5)
- APOC1 (apolipoprotein C1)
- LMF1 (lipase maturation factor 1)
- MOGAT2 (monoacylglycerol O-acyltransferase 2)
- TMEM68 (transmembrane protein 68)
- GPAM (glycerol-3-phosphate acyltransferase, mitochondrial)
- PNPLA3 (patatin like domain 3, 1-acylglycerol-3-phosphate O-acyltransferase)
- CETP (cholesteryl ester transfer protein)
- PNLIPRP2 (pancreatic lipase related protein 2 (gene/pseudogene))
- APOE (apolipoprotein E)
- PNPLA2 (patatin like domain 2, triacylglycerol lipase)
- DGAT2 (diacylglycerol O-acyltransferase 2)
- GPAT3 (glycerol-3-phosphate acyltransferase 3)
- GPAT2 (glycerol-3-phosphate acyltransferase 2, mitochondrial)
- MOGAT3 (monoacylglycerol O-acyltransferase 3)
- GK2 (glycerol kinase 2)
- APOB (apolipoprotein B)
- GK3 (glycerol kinase 3)
- LPIN2 (lipin 2)
- APOA2 (apolipoprotein A2)
- CAV3 (caveolin 3)
- PNPLA1 (patatin like domain 1, omega-hydroxyceramide transacylase)
- LIPF (lipase F, gastric type)
- LIPG (lipase G, endothelial type)
- LPIN1 (lipin 1)
- PLAAT3 (phospholipase A and acyltransferase 3)
- SEL1L (SEL1L adaptor subunit of SYVN1 ubiquitin ligase)
- APOH (apolipoprotein H)
- LPL (lipoprotein lipase)
- SIRT1 (sirtuin 1)
- GK5 (glycerol kinase 5)
- CAV1 (caveolin 1)

Link: http://amigo.geneontology.org/amigo/term/GO:0006641
